Organism: Homo sapiens
Source: Harmonizome dataset Roadmap Epigenomics Histone Modification Site Profiles (part 2 of 2)
Set type: histone modification site profile
Association: gene-histone modification site profile associations by modification of histone near gene in cell or tissue
Measurement: histone DNA-binding by ChIP-seq

Genes, continued:
MTBP MTCH1 MTCH2 MTCP1 MTERF1 MTERF2 MTERF4 MTF2 MTFR1L MTG1 MTHFD2L MTHFSD MTIF2 MTIF3 MTMR10 MTMR2 MTMR6 MTMR9 MTPAP MTPN MTRF1 MTRF1L MTRFR MTTP MTX1
MTX3 MUL1 MUM1 MUSTN1 MUTYH MVB12A MVB12B MX1 MYBBP1A MYBPHL MYCBPAP MYCT1 MYH7B MYL12B MYL6B MYLK-AS1 MYNN MYO6 MYO9B MYPOP MYSM1 MZT2A MZT2B N4BP2 NAA16
NAA30 NAA38 NAA80 NAALADL2 NAB1 NABP1 NACC2 NADK2 NAGPA NAMPT NANS NAP1L1 NAPEPLD NAPG NAPRT NARS2 NAT10 NAXE NBAS NBEAL1 NBR1 NCAPD2 NCBP1 NCBP3 NCDN
NCK1 NCKIPSD NCLN NCOA3 NCOA4 NCOA7 NCOR1 NCSTN NDE1 NDEL1 NDRG3 NDST1 NDUFA1 NDUFA10 NDUFA11 NDUFA12 NDUFA13 NDUFA5 NDUFA7 NDUFA9 NDUFAF4 NDUFAF6 NDUFAF7 NDUFB1 NDUFB10
NDUFB11 NDUFB3 NDUFB4 NDUFB5 NDUFB6 NDUFB8 NDUFB9 NDUFC2 NDUFC2-KCTD14 NDUFS1 NDUFS3 NDUFS4 NDUFS5 NDUFS8 NECAB3 NECAP1 NEDD1 NEDD4 NEK1 NEK11 NELFCD NEMF NEO1 NEU3 NEURL1B
NEURL2 NFAT5 NFIX NFKB1 NFKBIZ NFRKB NFS1 NFU1 NFXL1 NGLY1 NGRN NHEJ1 NHLRC1 NHLRC2 NHLRC3 NICN1 NIF3L1 NIFK NIPA2 NIPBL NIPSNAP3B NISCH NIT2 NKAPD1 NKAPL
NKIRAS2 NKRF NKTR NLN NLRP14 NME1 NME1-NME2 NME6 NME7 NMI NMNAT1 NMRAL2P NMRK1 NMT1 NMT2 NNT NOC3L NOL10 NOL11 NOL3 NOL7 NOL8 NOP10 NOP2 NOP58
NOTCH3 NPAS2 NPAT NPHP1 NPHP3 NPHP3-ACAD11 NPM1 NPRL2 NPRL3 NPTN NR2C1 NR4A3 NRAS NRDC NRDE2 NRIP3 NSL1 NSMAF NSMCE1 NSMCE2 NSMF NSUN2 NSUN3 NSUN5 NSUN6
NT5C NT5C3A NT5C3B NT5DC2 NT5DC3 NTF3 NTN3 NUBPL NUCB2 NUCLEOLIN NUDCD3 NUDT12 NUDT16 NUDT17 NUDT2 NUDT9 NUF2 NUFIP1 NUP155 NUP160 NUP205 NUP210L NUP35 NUP42 NUP54
NUP58 NUP62 NUP85 NUP93 NUTF2 NVL NXT1 OBI1 OCIAD1 ODF2L ODR4 OFD1 OGA OGT OLA1 OPA3 OR2F2 OR51T1 OR8D2 ORC2 ORC3 ORC4 ORC5 ORC6 ORMDL1
ORMDL2 OSBPL11 OSBPL1A OSBPL7 OSBPL8 OSCP1 OSGEP OSGEPL1 OSMR OSR1 OSTF1 OTUD4 OTUD5 OTULIN OXA1L OXSM P2RX6 P3H4 PAAF1 PABIR1 PABPC1 PABPC1L PACS1 PACS2 PAF1
PAFAH1B3 PAFAH2 PAGR1 PAICS PAIP2 PAK1IP1 PALB2 PALM PALS1 PAM PAN2 PAN3-AS1 PANK3 PANK4 PAPOLA PAPOLG PAPPA PAPSS1 PARD3 PARL PARP11 PARP14 PATL1 PAXIP1 PBXIP1
PCBD2 PCCA PCDH7 PCDH9 PCDHB7 PCDHGA3 PCDHGA6 PCDHGB2 PCDHGB3 PCED1A PCF11 PCGF1 PCGF2 PCGF6 PCM1 PCMT1 PCMTD1 PCMTD2 PCNP PCNX2 PCOTH PCYT1A PDAP1 PDCD11 PDCD5
PDCD6IP PDCL3 PDE12 PDE3A PDE4DIP PDE7A PDE7B PDIA3 PDLIM3 PDP1 PDSS2 PDXDC1 PEAK3 PECR PEG10 PELP1 PEMT PET117 PEX1 PEX11A PEX11G PEX13 PEX39 PEX5 PFDN1
PFKM PGAM1 PGAP1 PGAP3 PGAP6 PGBD1 PGGT1B PGK1 PGM2L1 PGM5 PGM5P2 PGPEP1 PHACTR4 PHAF1 PHC1 PHF10 PHF2 PHF7 PHKA2 PHKB PHLDA2 PHLDA3 PHPT1 PHRF1 PHTF1
PHTF2 PI4KB PIAS2 PIAS3 PIAS4 PIGC PIGF PIGG PIGH PIGK PIGN PIGP PIGT PIGY PIH1D2 PIK3C3 PIKFYVE PIM1 PIP4P2 PITHD1 PITPNB PITPNM1 PKD2L2 PKIB PKN2
PLA2G4C PLAC1 PLAC8 PLAG1 PLAGL2 PLCG1 PLD2 PLD6 PLEKHA8P1 PLEKHJ1 PLEKHM3 PLGRKT PLK4 PLOD1 PLOD2 PLOD3 PLPBP PLPP7 PLSCR4 PLXNB3 PMAIP1 PMF1 PMF1-BGLAP PMM1 PMM2
PMPCB PMS1 PMS2P4 PMVK PNO1 PNPLA4 PNRC1 POC1A POFUT1 POGK POLA2 POLD1 POLD2 POLD3 POLE3 POLE4 POLH POLI POLR1C POLR1H POLR2C POLR2F POLR2I POLR2K POLR2M
POLR3C POLR3D POMT2 POMZP3 PON2 POP4 POP7 POPDC1 PORCN POU6F1 PPA1 PPARA PPARGC1A PPCDC PPCS PPDPF PPIB PPIC PPID PPIE PPIH PPIL1 PPIL2 PPIL3 PPIL6
PPME1 PPP1CA PPP1CC PPP1R21 PPP1R36 PPP1R3D PPP1R3F PPP1R42 PPP1R8 PPP2R2A PPP2R3C PPP2R5B PPP2R5D PPP2R5E PPP4R1L PPP4R2 PPP4R3B PPP5C PPP6R1 PPT1 PPWD1 PQBP1 PRCC PRDM10 PRDM10-DT
PRDM2 PRDX2 PRDX3 PRDX4 PRDX5 PRECSIT PRELID2 PRELID3B PREP PREPL PRH1-PRR4 PRICKLE3 PRKAA2 PRKAB1 PRKACB PRKAG1 PRKAR1A PRKAR2A PRKCD PRKRA PRKRIP1 PRM3 PRMT1 PRMT2 PRMT9
PRNP PROCR PRORP PRORSD1P PROS1 PROSER1 PRPF3 PRPF31 PRPF38B PRPF39 PRPF4 PRPSAP2 PRR13 PRR14 PRR14L PRR16 PRRC1 PRRC2C PRTFDC1 PRXL2A PRXL2B PSAP PSD3 PSG1 PSIP1
PSMA3 PSMA4 PSMA5 PSMA6 PSMA7 PSMB4 PSMB5 PSMC1 PSMC3 PSMC5 PSMC6 PSMD1 PSMD13 PSMD14 PSMD2 PSMD5 PSMD6 PSMD7 PSME3 PSME4 PSMG1 PSPH PTAR1 PTBP3 PTEN
PTGDS PTGR2 PTPA PTPMT1 PTPN22 PTPN23 PTPRH PTPRQ PTRHD1 PUF60 PURB PUS7L PWP1 PXT1 PYCR2 PYGO2 PYROXD2 QARS QRICH1 QRSL1 R3HCC1 R3HDM4 RAB10 RAB11B RAB12
RAB18 RAB1A RAB1B RAB21 RAB22A RAB27A RAB28 RAB2A RAB2B RAB34 RAB3GAP2 RAB4B RAB4B-EGLN2 RAB5A RAB5C RAB6A RAB7A RABEP1 RABEP2 RABEPK RABGGTA RABL3 RACGAP1 RAD17 RAD50
RAD51 RAD51AP1 RAD51C RAD51D RAD52 RAD9A RAD9B RAE1 RALA RALBP1 RALY RAMAC RAMP1 RAMP2 RAN RANBP2 RANBP3 RAP1GDS1 RAP2A RAP2B RAP2C RAPGEF3 RAPGEF6 RARS2 RASA1
RASA2 RASSF3 RB1CC1 RBAK RBAK-RBAKDN RBBP4 RBBP5 RBBP8 RBFA RBL1 RBM10 RBM12B-AS1 RBM14 RBM14-RBM4 RBM15 RBM18 RBM22 RBM25 RBM26 RBM27 RBM28 RBM33 RBM34 RBM39 RBM4
RBM41 RBM48 RBM4B RBM6 RBM8A RBMX RBMX2 RBMXL1 RBP1 RBSN RBX1 RCBTB1 RCC1L RCCD1 RCE1 RCHY1 RCOR1 RCOR3 RDX REEP4 REEP5 REG4 RELA RELCH RELL1
REPS1 RESF1 RETSAT REXO4 RFC1 RFC2 RFC3 RFC4 RFK RFTN2 RFX1 RFX3 RFX5 RFX7 RFXANK RGP1 RGS17 RGS18 RGS21 RHBDD1 RHBDD2 RHBDD3 RHOA RHOG RHOJ
RHOT2 RIC1 RIC8A RIC8B RICTOR RILPL1 RIMKLB RIMOC1 RIOK1 RIOK2 RIOX2 RLF RLIM RMI1 RMND1 RMND5A RMP64 RNASEH1 RNASEK RNASEK-C17orf49 RNASEL RNF11 RNF111 RNF112 RNF113A
RNF115 RNF121 RNF126 RNF135 RNF139 RNF167 RNF182 RNF20 RNF216P1 RNF25 RNF32 RNF32-DT RNF4 RNF6 RNFT1 RNH1 RNLS RNMT RNPC3 RNPS1 RNU4ATAC RNU6ATAC RO60 ROCK2 ROM1
ROMO1 RPA1 RPAP1 RPAP2 RPAP3 RPE RPF1 RPF2 RPGRIP1L RPL10 RPL12 RPL13 RPL15 RPL19 RPL21 RPL21P28 RPL22 RPL23AP82 RPL24 RPL26L1 RPL30 RPL31 RPL32P3 RPL34 RPL35A
RPL36A RPL36A-HNRNPH2 RPL36AL RPL37 RPL38 RPL39 RPL39L RPL4 RPL5 RPL7A RPL7L1 RPLP0 RPLP1 RPLP2 RPN1 RPN2 RPP25L RPP38 RPP38-DT RPP40 RPRD1A RPRD2 RPS12 RPS21 RPS23
RPS25 RPS26 RPS27 RPS27L RPS28 RPS29 RPS2P32 RPS3A RPS6 RPS6KA3 RPS6KB2 RPS6KC1 RPS7 RPS8 RPS9 RPSA RPSAP52 RPTOR RRAGC RRAS RRAS2 RRN3 RRN3P2 RRP1 RRP15
RRP36 RSBN1 RSF1 RSL1D1 RSL24D1 RSPH3 RSPRY1 RSRC1 RSRP1 RSU1 RTCA RTCB RTF2 RTL6 RTL8A RTN4IP1 RTP4 RTTN RUFY1 RUFY2 RUNDC1 RUNX2 RUSC1-AS1 RUSF1 RWDD2A
RWDD2B RWDD4 RXYLT1 RYBP RYK S100A13 S100A6 S100PBP SACK1B SAMD14 SAMD8 SAMM50 SAMTOR SAP18 SAR1A SAR1B SARNP SARS2 SART1 SASH1 SAT1 SAT2 SAYSD1 SC5D SCAF11
SCAF8 SCAMP2 SCARA3 SCCPDH SCFD1 SCML2 SCN8A SCN9A SCNM1 SCO1 SCPEP1 SCRN2 SCRN3 SCYL1 SCYL2 SDE2 SDF2 SDHAF1 SDHAF2 SDHAF4 SDHC SDHD SDR39U1 SDSL SEC11A
SEC14L1 SEC16A SEC22C SEC23IP SEC24A SEC24C SEC61A2 SEC61B SEC61G SEC62 SECISBP2L SECTM1 SEL1L SELENBP1 SELENOF SELENOH SELENOI SELENON SELENOP SELENOT SELENOW SEM1 SEMA4B SEMA7A SENP1
SENP5 SENP6 SENP7 SENP8 SEPHS1 SEPHS2 SEPSECS SEPTIN2 SEPTIN7P2 SEPTIN7P9 SERGEF SERHL2 SERINC1 SERINC3 SERINC5 SERP1 SERPINA3 SERPINB8 SERTAD2 SERTAD3 SETBP1 SETD2 SETMAR SETX SF3A1
SF3B1 SF3B3 SFSWAP SFT2D1 SFTA1P SFXN2 SGCB SGCE SGF29 SGK1 SGO1 SGO2 SGPL1 SGPP1 SGSH SGSM2 SGTB SH2B1 SH2D7 SH3BGR SH3BP5L SH3KBP1 SH3RF1 SH3YL1 SHMT2
SHPRH SHROOM4 SIAE SIGMAR1 SIKE1 SIL1 SIRT3 SIRT5 SIRT6 SKAP2 SLBP SLC10A7 SLC11A2 SLC14A2 SLC15A4 SLC16A12 SLC16A13 SLC16A4 SLC17A5 SLC18B1 SLC19A2 SLC1A1 SLC20A1 SLC22A5 SLC25A11
SLC25A12 SLC25A17 SLC25A19 SLC25A21 SLC25A29 SLC25A43 SLC25A46 SLC25A53 SLC25A6 SLC26A11 SLC26A2 SLC2A2 SLC30A6 SLC33A1 SLC33A2 SLC35A2 SLC35A5 SLC35B3 SLC35D4 SLC35E3 SLC35G2 SLC35H1 SLC36A4 SLC38A10 SLC38A4
SLC38A6 SLC38A7 SLC38A9 SLC39A1 SLC39A13 SLC39A9 SLC3A2 SLC40A1 SLC41A1 SLC43A2 SLC44A3 SLC45A2 SLC48A1 SLC49A4 SLC4A1AP SLC50A1 SLC51B SLC5A3 SLC5A6 SLC66A1 SLC66A3 SLC67A2 SLC68A1 SLC6A9 SLC71A1
SLC75A1 SLC7A5 SLC9A7 SLC9A8 SLC9B1 SLC9D1 SLEAR SLFN11 SLIRP SLMO2-ATP5E SLU7 SLX9 SMAD4 SMAGP SMAP1 SMARCAL1 SMARCD1 SMARCE1 SMC6 SMG1 SMG6 SMG7-AS1 SMG8 SMG9 SMIM10
SMIM11 SMIM13 SMIM15 SMIM20 SMIM26 SMIM29 SMIM43 SMNDC1 SMO SMOC1 SMU1 SMYD2 SMYD4 SMYD5 SNAPC3 SNCAIP SND1 SNF8 SNHG11 SNHG20 SNHG29 SNHG6 SNORA21 SNORA50C SNORA57
SNORD104 SNORD114-21 SNORD12C SNORD43 SNORD45C SNORD50A SNORD50B SNORD55 SNORD70 SNORD74 SNORD75 SNPH SNRNP200 SNRNP27 SNRNP40 SNRNP70 SNRPA1 SNRPB2 SNRPE SNRPG SNU13 SNW1 SNX13 SNX14 SNX15
SNX17 SNX19 SNX2 SNX3 SNX30 SNX32 SNX4 SNX8 SOCS4 SOCS7 SOD1 SOD2 SON SORD SORL1 SOS1 SOS2 SP110 SP140L SP2 SPA17 SPAG16 SPAG7 SPAG8 SPART
SPATA17 SPATA2 SPATA20 SPATA24 SPATA4 SPATA7 SPATC1L SPCS3 SPEF2 SPG21 SPHK2 SPIDR SPIN2B SPIN3 SPIN4 SPINDOC SPIRE2 SPMIP4 SPNS1 SPOCD1 SPOP SPOPL SPRED1 SPRTN SPRY3
SPRYD3 SPRYD4 SPTAN1 SPTBN1 SPTLC1 SPTLC3 SPTSSA SPTY2D1 SQSTM1 SRBD1 SRD5A1 SREBF2 SREK1 SREK1IP1 SRP14 SRP19 SRP68 SRP9 SRPRA SRPX SRRD SRRM1 SRRT SRSF1 SRSF11
SRSF2 SRSF5 SRSF7 SRSF9 SRXN1 SS18 SSBP2 SSH2 SSH3 SSMEM1 SSR1 SSR4 SSRP1 SSU72 ST13 ST20 ST6GALNAC3 ST7-OT4 ST7L STAG3L4 STAM STAM2 STAMBP STAR STARD10
STARD3 STARD4 STAT3 STAT5A STAT6 STAU2 STIM1 STK10 STK16 STK25 STK3 STK36 STK38 STK4 STPG1 STPG2 STRADB STRAP STRN3 STT3A STT3B STUB1 STX12 STX17 STX1B
STX4 STXBP3 STXBP4 STXBP5 STXBP6 SUCLG1 SUCLG2 SUGCT SUGP1 SUGP2 SUGT1 SUGT1P3 SULT1C4 SUMF1 SUMO1 SUMO2 SUMO3 SUOX SUPT16H SUPT3H SUPT5H SUPT6H SUPT7L SUPV3L1 SURF4
SUZ12 SUZ12P1 SV2A SVBP SVIP SWAP70 SWI5 SWT1 SYAP1 SYDE1 SYF2 SYNC SYNCRIP SYNGR1 SYNJ2BP SYNJ2BP-COX16 SYNRG SYVN1 SZRD1 SZT2 TAB1 TAB2 TACC1 TACO1 TADA2A
TADA3 TAF1 TAF10 TAF13 TAF1A TAF1B TAF1C TAF2 TAF6 TAF6L TAF7 TAMALIN TAMM41 TANC1 TANGO6 TAOK1 TARDBP TARS1 TARS3 TASOR TASP1 TATDN1 TATDN3 TBC1D14 TBC1D15
TBC1D16 TBC1D17 TBC1D20 TBC1D22A TBC1D23 TBC1D25 TBC1D32 TBC1D7 TBC1D8B TBC1D9 TBC1D9B TBCA TBCE TBCK TBK1 TCEAL1 TCEAL3 TCEAL4 TCHP TCP1 TCP11L2 TDP1 TDP2 TEAD2 TEAD4
TEC TEFM TELO2 TEN1 TEN1-CDK3 TENT5A TEX10 TEX22 TFAM TFAP4 TFIP11 TFPT TGDS TGFB1I1 TGFBR1 TGS1 THADA THAP1 THAP11 THAP5 THAP6 THAP7 THG1L THOC1 THOC5
THOC7 THRAP3 THUMPD3 TIAM2 TICAM1 TIGAR TIGD1 TIGD2 TIGD4 TIGD6 TIGD7 TIMELESS TIMM10B TIMM13 TIMM17A TIMM17B TIMM22 TIMM8A TIMM8B TIMM9 TIMMDC1 TINF2 TIPE1 TIPRL TIRAP
TKFC TLCD1 TLCD2 TLE5 TLR3 TM2D1 TM2D3 TM9SF1 TM9SF3 TM9SF4 TMBIM4 TMBIM6 TMCC1 TMCO1 TMCO6 TMED1 TMED10 TMED2 TMED4 TMED7 TMED7-TICAM2 TMEM101 TMEM116 TMEM117 TMEM123
TMEM126A TMEM126B TMEM128 TMEM134 TMEM135 TMEM138 TMEM140 TMEM147 TMEM14A TMEM14B TMEM14EP TMEM161B TMEM164 TMEM167A TMEM169 TMEM17 TMEM176A TMEM186 TMEM200B TMEM208 TMEM214 TMEM217 TMEM219 TMEM222 TMEM234
TMEM237 TMEM240 TMEM243 TMEM244 TMEM248 TMEM250 TMEM253 TMEM258 TMEM260 TMEM267 TMEM39A TMEM41B TMEM42 TMEM44 TMEM45A TMEM50A TMEM50B TMEM52B TMEM53 TMEM59 TMEM64 TMEM68 TMEM87A TMEM9 TMEM94
TMEM9B TMF1 TMLHE TMPO TMPPE TMSB4X TMUB2 TMX1 TNFAIP6 TNFRSF10A TNFRSF10A-DT TNFRSF14 TNFSF10 TNFSF12 TNFSF12-TNFSF13 TNFSF13B TNFSF9 TNIP1 TNIP2 TNKS2 TNPO3 TOLLIP TOMM20 TOMM34 TOMM5
TONSL TOP2B TOPBP1 TOR4A TOX4 TP53 TPGS1 TPGS2 TPI1P2 TPMT TPP2 TPR TPST2 TPT1 TPX2 TRAF4 TRAF6 TRAK2 TRAP1 TRAPPC11 TRAPPC12 TRAPPC13 TRAPPC2 TRAPPC2B TRAPPC3L
TRAPPC4 TREX1 TRIAP1 TRIM11 TRIM13 TRIM23 TRIM25 TRIM28 TRIM38 TRIM4 TRIM41 TRIM44 TRIM45 TRIM46 TRIM56 TRIM61 TRIM62 TRIP11 TRIP4 TRIP6 TRIT1 TRMO TRMT10A TRMT10B TRMT10C
TRMT11 TRMT1L TRMT5 TRNAU1AP TRNT1 TRPC1 TRPC4AP TRPC5 TRPM7 TRRAP TRUB1 TSC1 TSEN34 TSG101 TSGA10 TSHZ3 TSKU TSLIG2 TSLIG3B TSN TSNAX TSNAX-DISC1 TSPAN10 TSPAN12 TSPAN17
TSPAN31 TSPAN6 TSPAN9 TSPYL1 TSPYL3 TSR1 TSR2 TST TSTD2 TTC14 TTC21A TTC23L TTC27 TTC28 TTC28-AS1 TTC3 TTC38 TTC39B TTC41P TTC5 TTC7A TTC8 TTI1 TTI2 TTLL1
TTLL4 TTLL7 TTPAL TUBA1B TUBB2A TUBB3 TUBB6 TUBE1 TUBGCP2 TUBGCP3 TUBGCP4 TUBGCP5 TUBGCP6 TUFM TUG1 TUSC3 TUT7 TVP23B TWF2 TWIST1 TWNK TXN2 TXNDC17 TXNDC8 TXNL4A
TYW2 TYW3 TYW5 U2SURP UAP1 UAP1L1 UBA6 UBA7 UBAC2-AS1 UBAP1 UBAP2 UBAP2L UBB UBE2A UBE2D3 UBE2E2 UBE2J1 UBE2M UBE2N UBE2S UBE2V1 UBE2V2 UBE3A UBE4A UBE4B
UBFD1 UBL4A UBL7 UBLCP1 UBOX5 UBQLN1 UBQLN2 UBR1 UBTD1 UBXN1 UBXN8 UCHL3 UCHL5 UCK1 UCKL1 UEVLD UFC1 UFL1 UFM1 UFSP2 UGDH UGGT1 ULBP3 UMPS UNC119
UNC13B UNC13D UNC45A UNC79 UNK UNKL UPF2 UPF3A UQCC1 UQCC2 UQCC3 UQCR10 UQCR11 UQCRC2 UQCRQ URM1 UROD UROS USE1 USF1 USF3 USP1 USP15 USP16 USP18
USP19 USP22 USP25 USP28 USP34 USP45 USP48 USP51 USP6NL USP8 USP9X UTP14A UTP18 UTP3 UVSSA VAMP1 VAMP3 VAMP4 VAMP7 VAPB VASP VAV2 VBP1 VCF2 VCPKMT
VDAC3 VEGFC VEZT VILL VIM VIPAS39 VIRMA VIT VNN2 VOPP1 VPS11 VPS13B VPS13C VPS16 VPS18 VPS26A VPS26C VPS28 VPS29 VPS33A VPS33B VPS35L VPS39 VPS45 VPS4B
VRK2 VSTM5 VTI1A VTI1B VTRNA1-1 VTRNA2-1 VWA3A VWA5A VWA8 WAC WARS2 WASF1 WASF2 WASHC2A WASHC2C WASHC5 WBP11 WBP2 WBP4 WDCP WDFY3 WDHD1 WDR12 WDR13 WDR20
WDR33 WDR36 WDR37 WDR45B WDR48 WDR55 WDR6 WDR73 WDR75 WDR82 WDR83OS WDR86 WDR89 WDR91 WDR93 WFDC3 WHAMMP3 WIPF2 WNT2 WRAP73 WTAP WWC2 WWC2-AS2 WWP1 WWP2
WWTR1 XBP1 XKR6 XKR8 XPA XPC XPNPEP1 XPNPEP2 XPNPEP3 XPO4 XPO5 XPO7 XRCC1 XRCC4 XRCC5 XRCC6 XRN1 XRN2 XTBD1 YAE1 YBEY YBX1 YES1 YIF1A YIF1B
YIPF1 YIPF3 YIPF4 YIPF6 YJU2 YOD1 YPEL3 YPEL5 YTHDC2 YTHDF2 YTHDF3 YWHAB YWHAH YY1AP1 ZBED11 ZBED5 ZBED8 ZBTB20 ZBTB25 ZBTB3 ZBTB35 ZBTB40 ZBTB42 ZBTB45 ZBTB47
ZBTB6 ZBTB7B ZC2HC1A ZC3H11A ZC3H12C ZC3H13 ZC3H15 ZC3H6 ZC3H8 ZC3HAV1 ZC3HC1 ZC4H2 ZCCHC10 ZCCHC17 ZCCHC3 ZCCHC7 ZCCHC8 ZCCHC9 ZDBF2 ZDHHC1 ZDHHC17 ZDHHC18 ZDHHC20 ZDHHC3 ZDHHC4
ZDHHC5 ZDHHC6 ZDHHC7 ZER1 ZFAND3 ZFAND4 ZFP1 ZFP28 ZFP30 ZFP37 ZFP62 ZFP69B ZFP82 ZFP90 ZFP91 ZFP91-CNTF ZFPL1 ZFR ZFYVE16 ZFYVE9 ZGRF1 ZKSCAN3 ZKSCAN4 ZKSCAN7 ZMAT5
ZMPSTE24 ZMYM1 ZMYM4 ZMYM6 ZMYND11 ZMYND12 ZNF10 ZNF106 ZNF12 ZNF121 ZNF133 ZNF135 ZNF14 ZNF140 ZNF143 ZNF148 ZNF154 ZNF16 ZNF160 ZNF175 ZNF18 ZNF180 ZNF182 ZNF189 ZNF195
ZNF197 ZNF202 ZNF207 ZNF214 ZNF215 ZNF221 ZNF222 ZNF226 ZNF230 ZNF234 ZNF24 ZNF25 ZNF250 ZNF26 ZNF260 ZNF264 ZNF266 ZNF271P ZNF274 ZNF275 ZNF284 ZNF286A ZNF295-AS1 ZNF300 ZNF300P1
ZNF302 ZNF317 ZNF32 ZNF322 ZNF333 ZNF335 ZNF33B ZNF345 ZNF382 ZNF391 ZNF397 ZNF408 ZNF41 ZNF410 ZNF426 ZNF428 ZNF429 ZNF430 ZNF431 ZNF432 ZNF433 ZNF436 ZNF441 ZNF444 ZNF460
ZNF462 ZNF467 ZNF470 ZNF471 ZNF484 ZNF488 ZNF491 ZNF493 ZNF501 ZNF506 ZNF507 ZNF511 ZNF512 ZNF513 ZNF517 ZNF518B ZNF524 ZNF528 ZNF529 ZNF532 ZNF543 ZNF544 ZNF546 ZNF547 ZNF548
ZNF555 ZNF557 ZNF562 ZNF564 ZNF565 ZNF566 ZNF568 ZNF569 ZNF573 ZNF574 ZNF578 ZNF579 ZNF582 ZNF583 ZNF584 ZNF585B ZNF592 ZNF594 ZNF598 ZNF605 ZNF611 ZNF613 ZNF614 ZNF615 ZNF619
ZNF621 ZNF622 ZNF627 ZNF628 ZNF630 ZNF644 ZNF660 ZNF664 ZNF664-RFLNA ZNF667 ZNF671 ZNF674 ZNF677 ZNF680 ZNF684 ZNF687 ZNF689 ZNF69 ZNF70 ZNF700 ZNF701 ZNF703 ZNF706 ZNF708 ZNF709
ZNF71 ZNF710 ZNF74 ZNF747 ZNF75A ZNF76 ZNF763 ZNF770 ZNF772 ZNF775 ZNF777 ZNF778 ZNF780A ZNF780B ZNF781 ZNF786 ZNF79 ZNF790 ZNF791 ZNF793 ZNF8 ZNF800 ZNF804A ZNF805 ZNF808
ZNF81 ZNF813 ZNF814 ZNF815P ZNF816 ZNF816-ZNF321P ZNF823 ZNF829 ZNF83 ZNF830 ZNF836 ZNF84 ZNF841 ZNF844 ZNF846 ZNF879 ZNF880 ZNF91 ZNF93 ZNFX1 ZNHIT1 ZNHIT3 ZPR1 ZRSR2 ZSCAN12
ZSCAN16 ZSCAN2 ZSCAN21 ZSCAN22 ZSCAN23 ZSCAN25 ZSCAN30 ZSCAN31 ZSCAN9 ZSWIM2 ZSWIM3 ZSWIM7 ZXDB ZYG11B

Gene set: H3K18ac_IMR90
